microRNA set: GO0008361 regulation of cell size
Species: Homo sapiens
Database: miEAA, miRWalk GO mature

microRNAs (32):
hsa-miR-1-3p, hsa-miR-100-5p, hsa-miR-103a-3p, hsa-miR-106a-5p, hsa-miR-122-5p, hsa-miR-124-3p, hsa-miR-128-3p, hsa-miR-148a-3p, hsa-miR-16-5p, hsa-miR-17-5p, hsa-miR-182-5p, hsa-miR-192-5p, hsa-miR-197-3p, hsa-miR-200b-3p, hsa-miR-203a-3p, hsa-miR-215-5p, hsa-miR-221-3p, hsa-miR-23b-3p, hsa-miR-27a-3p, hsa-miR-27b-3p, hsa-miR-320c, hsa-miR-331-3p, hsa-miR-335-5p, hsa-miR-34b-5p, hsa-miR-424-5p,
hsa-miR-484, hsa-miR-501-5p, hsa-miR-615-3p, hsa-miR-766-3p, hsa-miR-93-5p, hsa-miR-98-5p, hsa-miR-99a-5p
